Organism: Rattus norvegicus
Source: Gene Ontology annotations
Aspect: cellular component
Evidence codes: IEA electronic annotation; ISO sequence orthology

Genes annotated directly (2):
- Isca1 (iron-sulfur cluster assembly 1): part of, IEA; ISO
- Isca2 (iron-sulfur cluster assembly 2): part of, IEA; ISO

GO term: mitochondrial [4Fe-4S] assembly complex
A protein complex capable of condensing two 2Fe-2S clusters into one 4Fe-4S center in mitochondria. In S. cerevisiae, it consists of Isa1 and Isa2. In humans it consists of ISCA1 and ISCA2. Additional proteins may be present.
Identifier: GO:0120510
Synonyms: ISA complex
Parent terms: is a mitochondrial protein-containing complex; is a iron-sulfur cluster assembly complex
